autosomal dominant keratitis
Homo sapiens, Rat Genome Database disease ontology annotations

A keratitis characterized by corneal opacification and vascularization and foveal hypoplasia that has material basis in heterozygous mutation in the PAX6 gene on chromosome 11p13.

Identifier: DOID:0111383
Synonyms: dominantly inherited keratitis; hereditary keratitis
Parent terms: is a autosomal dominant disease; is a keratitis
Child terms with annotated genes: autosomal dominant keratitis-ichthyosis-deafness syndrome (1)
Evidence codes: EXP inferred from experiment; IAGP association of genotype and phenotype

Genes annotated directly (1):
- PAX6 (paired box 6): EXP from CTD; IAGP from ClinVar; IAGP from OMIM; 5 more

Further genes annotated to more specific terms (1):
GJB2
